MP:0006262 increased testis tumor incidence
Mus musculus, Enrichr library MGI Mammalian Phenotype 2017

Set type: genes associated with a phenotype

Genes (9):
Ar Dnd1 Fzr1 Inha Men1 Ndrg2 Nr0b1 Sf1 Sptbn1
